Organism: Homo sapiens
Source: Harmonizome dataset Phosphosite Textmining Biological Term Annotations
Set type: biological term
Association: protein-biological term associations by occurrence of biological term in abstracts of publications describing phosphosite on protein
Measurement: association by text-mining

Genes (247):
ACACA, ADAM17, ADRB1, ADRB2, AKT1, AKTIP, ANP32B, ANXA1, ANXA7, AP4E1, APP, APPL1, AQP2, AQP4, AQP5, ARFIP1, ARHGDIA, ASAP3, ASIC1, ATM, ATP7A, ATP7B, AVPR2, BACE1, BECN1,
BTK, C5AR1, C5AR2, CACNB2, CACNG2, CALY, CANX, CARHSP1, CASP8, CASQ2, CASR, CAV1, CAV2, CBL, CCKAR, CCKBR, CCR5, CCT2, CD1D, CD36, CD79A, CDKN1B, CEACAM1, CEBPA, CERT1,
CFL1, CFTR, CKAP4, CLASP2, COIL, CREB1, CSNK1E, CTLA4, CTTN, CYTH1, CYTH2, CYTH3, DAB2, DAPP1, DIAPH1, DLG1, DLG4, DPYSL2, DRD1, DYNLL1, EGFR, EIF2S1, ELAVL1, EXOC4, F2R,
FGFBP1, FGFR1, FLOT2, FPR1, FRS2, FSCN1, FURIN, FXYD1, FYN, GABRB3, GABRG2, GAPDH, GDI1, GGA1, GIT1, GJA1, GJB3, GOLGA2, GORASP2, GPR15, GRIA1, GRIA2, GRID2, GRIK2, GRIN1,
GRIN2A, GRIN2C, GRIP1, GRM5, GRM7, GSK3B, GUCY1B1, HDAC5, HDAC6, HDAC7, HRH1, IGF1R, IL6ST, IRS1, KCNA2, KCNAB2, KCNB1, KCND2, KCNIP3, KCNJ1, KCNJ6, KDR, KIF13B, KLC1, KLC2,
KRT18, L1CAM, LGR5, LIFR, LIPE, LMTK1, LRRK1, LY96, MAPK1, MAPK3, MAPK8, MAPT, MARCKS, MARK2, MC1R, MCAM, MMP14, MPZ, MUC1, MYC, MYO6, NFAT5, NOS1, NPHS1, NPM1,
NPY1R, NR3C1, NSF, NSMF, NTRK1, NTRK2, NUMB, OCLN, OPRL1, OPRM1, OSBP, OSBPL9, PAM, PDE10A, PDHA1, PDPK1, PICK1, PIK3C2A, PIK3C3, PIKFYVE, PINK1, PITPNB, PITPNM1, PKD2, PLCG1,
PLCG2, PLIN1, PLK2, PPP1CA, PPP1R1B, PPP1R2, PPP1R9B, PRKCB, PRKD1, PTH1R, PTK2, PTK2B, PXN, RAB11A, RAB24, REM1, RHO, RHOA, RHOB, RIMS1, RPS5, RPS6KB1, RTKN, SCN5A, SCNN1A,
SDC4, SDCBP, SELP, SH3BP4, SH3GL2, SH3KBP1, SLC12A1, SLC12A3, SLC14A2, SLC18A3, SLC22A1, SLC28A2, SLC2A1, SLC2A4, SLC38A3, SLC4A1, SLC6A3, SLC9A3, SLC9A5, SNAP23, SNCA, SNX18, SPN, SQSTM1, SRC,
SSB, ST13, STX17, STX1A, STXBP1, STXBP4, SUFU, SYN1, SYN2, SYN3, TACC3, TBC1D1, TBC1D4, TFRC, TP53, TPD52, TRPC5, TRPV4, VAMP2, VIM, WNK1, YAP1

Gene list: trafficking
